Organism: Homo sapiens
Source: Enrichr library DSigDB
Set type: genes related to a drug: targets, kinase assay hits, perturbation signatures and literature links
Resource: http://tanlab.ucdenver.edu/DSigDB/DSigDBv1.0/

Genes (13):
AHR ALDH1A1 AR CYP1A2 CYP2C19 ESR1 ESR2 HPGD HTT NR1I2 PGR PTGER2 TFF1

Gene set: oxybenzone CTD 00000215
